regulation of spindle assembly
Homo sapiens, Harmonizome dataset GO Biological Process Annotations 2025

Any process that modulates the rate, frequency or extent of spindle assembly. Spindle assembly is the aggregation, arrangement and bonding together of a set of components to form the spindle, the array of microtubules and associated molecules that serves to move duplicated chromosomes apart. (Gene Ontology, GO_0090169)

Link: http://amigo.geneontology.org/amigo/term/GO:0090169
Set type: biological process
Association: gene-biological process associations from curated gene annotations
Measurement: association by literature curation

Genes (32):
STIL, VTA1, HNRNPU, RIPOR2, RNF4, RCC1, CHMP6, CHMP2B, SASS6, EML3, SPAG5, CHMP7, CHMP1A, CCSAP, HSPA1B, CHMP4C, SENP6, CPAP, PDCD6IP, DYNC1H1, GPSM2, PLK1, NUMA1, HSPA1A, RNF103-CHMP3,
CHMP1B, CHMP4B, CHMP2A, VPS4B, CEP97, TPR, CHMP5
